RNAseq from SDF-1 KO hearts with significantly downregulated gene list
Homo sapiens, Enrichr library Enrichr Users Contributed Lists 2020

Set type: gene lists contributed by users
Resource: https://maayanlab.cloud/Enrichr

Genes (44):
ACAA2, ADRA1B, ALDOB, ANO10, ATG4C, CACNG6, CBLN1, CENPF, CLEC3B, CORIN, CPNE5, CXCL14, EMILIN2, FOXO6, GPR22, GSTT2, GSTT2B, HSBP1L1, IL15, IMPA2, IRX1, ITGA2B, LMNTD1, MLF1, MOV10L1,
NPY, NRGN, OPN4, PDLIM4, PENK, PFKFB1, PIRT, PLXNB1, PPP1R1B, RAMP1, RBFOX1, SLC36A2, SLC41A1, SMIM5, SV2A, SYDE2, SYT7, VCP, WNK2
